Organism: Macaca mulatta
Source: Gene Ontology annotations
Aspect: biological process
Evidence codes: IEA electronic annotation

Genes annotated directly (1):
- HCCS (holocytochrome c synthase): involved in, IEA

GO term: cytochrome c biosynthetic process
The chemical reactions and pathways resulting in the formation of cytochrome c.
Identifier: GO:1903607
Synonyms: cytochrome c anabolism; cytochrome c biosynthesis; cytochrome c formation; cytochrome c synthesis
Parent terms: is a cytochrome biosynthetic process; is a cytochrome c metabolic process
